Organism: Homo sapiens
Source: ChEA3 tissue library, urinary
Content: genes co-expressed with the factor in samples of this tissue

Co-expressed genes (300):
RP11-1267H10.4, RP11-704M14.2, UGT2B11, PROSER1, RP11-468N14.7, RP11-468N14.5, DTNA, RP13-644M16.4, UGT2A3, ORM1, SCGB2A1, RP11-790I12.6, MROH2A, UGT2B10, SCGB2A2, UGT1A4, HPX, UGT2B4, SI, HP, SCGB1D4, UGT2B15, RP11-468N14.6, APOA1, SPDEF,
UGT2B17, APOA4, ITIH1, UGT1A6, RP11-618I10.1, AMBP, LCT, AHSG, BEX5, DEFA6, LEFTY1, CTD-2005D20.1, RP11-468N14.3, AQP5, DEFA5, F2, USP40, ITIH4, ORM2, ELAPOR1, APOBEC1, CRP, SERPINC1, RP11-642E20.3, CLCA1,
TF, UGT1A3, CFHR2, LYRM2, RP11-468N14.09, PGR, MAT1A, CPLX2, C3P1, UGT2B29P, APOA5, APOC3, REG3A, APOH, CYP3A4, APCS, ESR1, APOA2, RP11-793H4.1, VCF2, SERPINA11, GLYATL2, ITIH3, C8B, UGT1A1,
HHATL, MEP1A, FGA, BTNL3, SPOPL, UGT1A10, CAMP, FOXA2, FCRL5, MYO1A, RP13-644M16.2, VTN, DMBT1, UGT2B7, UGT2B26P, UGT2A2, RP4-608O15.3, CFHR5, TFF3, CCL25, UGT1A12P, RP11-1267H10.3, FGG, UGT1A5, SOHLH1,
UGT2B27P, HPR, RP11-618I10.3, TAF12, UGT1A2P, AC007136.1, RPL13AP17, ERVK3-1, ADH4, GPA33, OTC, RHEX, UGT1A9, PLEKHA5, APOC4-APOC2, HAO1, ADH1A, WIF1, FAM181A, SERPIND1, ASGR2, CYP2E1, RP11-468N14.1, CCNA1, RBP2,
ALB, TAT, STX18, RP3-454G6.2, ITIH2, RASGRP2, DNAJB3P, TFPI, CREB3L4, AKR1C4, PGC, SCGB1D1, C4BPA, ZNF585B, ZNF280D, C9, EYA2, UGT2A1, FGB, UGT2A3P7, IHH, HRG, FGL1, ZNF585A, AC114812.5,
AC114812.10, UGT2B28, OBP2B, CREB3L3, RP11-167N24.3, ZG16, ANKRD6, CFHR1, SOX17, MACROD2, UBXN2A, CAPS, SLC25A47, AC073135.4, LGALS4, SERPINA7, RP11-642E20.5, SLC22A1, RP13-644M16.5, NXF3, RP5-1025A1.2, SCGB1D2, SLC5A1, MS4A12, A1BG,
TMPRSS11E, IGHV3-52, CFHR3, ARG1, RP11-468N14.4, C8A, CPB2, PON1, APOC4, AKAP19, UGT1A8, CECR7, UGT1A7, ADAM32, POLR1HASP, TFR2, RP11-568K15.1, MUC17, CYP2C9, GIP, RP5-1063M23.3, AMN1, DPY19L2P2, TRIM69, GUCA2B,
PRDM7, FAM153B, LINC00680, ZNF44, IGLJ7, HLA-L, CLN5, RP11-813N20.2, ELP3, GLYATL3, CTD-2554C21.2, IGKV1OR9-1, CTD-2611O12.6, UBTFL8, SFTPB, CPLX3, DLX5, MSX1, TMPRSS15, RP5-964H19.2, FBXO24, RP11-646I6.3, FABP2, CFAP92, C12orf76,
TPH2, WHAMMP3, CRIP1, UGT1A11P, IGFL4, DYNAP, CTD-2311M21.2, ANKRD20A19P, TCP11X3P, RP11-1267H10.2, ZNF571, ZNF519, SKINT1L, KIAA2012, KCNH3, ZNF564, AC114812.9, RPL3L, SETMAR, IGHV3-35, KLK14, RDH16, MEP1B, TPTEP1, THBS4,
TEX9, F9, ZNF470, LCN15, APOL4, GSTO2, SLC35F4, ASTN2, CYP1A2, FAM186A, ZNF493, SPATA6L, BX004987.1, GTF2IP7, PGLYRP2, CATSPERB, RP11-453N18.1, SDS, ZNF670-ZNF695, CCDC144NL, ZNF611, TMEM210, PON3, CPS1, CCDC122,
RPL17P11, SRARP, ZNF19, ACOT11, FAM231D, C4BPB, B4GALNT2, ZC3H11D, ALPI, FAM47E, PPP1R1B, ALPK1, RP11-289A15.1, CA5B, CYP2C8, IGKV3D-20, ZNF736, AC073333.1, TMC2, CCDC125, RP11-726G1.1, SIGLEC8, ANKRD20A3P, ZNF345, TTC6

Transcription factor: ZNF773 (zinc finger protein 773)
